PMC8381897-IANN A 1966086 SM7865.docx-0-FGFR4 FGFR4
Homo sapiens, Enrichr library Rummagene kinases

Study: PMC8381897
Set type: gene sets mined from supplementary tables of open-access papers
Resource: https://rummagene.com/

Genes (26):
FUBP1, HNF1A, HSD3B2, GRM3, GATA3, ID3, FLCN, FOXL2, GNAS, FH, HGF, IGF1R, IDH2, GNA13, FLT3, FLT1, GNAQ, GATA6, IKBKE, GABRA6, HRAS, GATA4, GNA11, HSD3B1, HDAC1,
IDH1
